Organism: Homo sapiens
Source: Gene Ontology annotations
Aspect: molecular function
Evidence codes: IBA biological aspect of ancestor; IDA direct assay; IEA electronic annotation; IMP mutant phenotype; ISS sequence or structural similarity; NAS non-traceable author statement

Genes annotated directly (12):
- CDC37 (cell division cycle 37, HSP90 cochaperone): contributes to, IEA
- PRKAG1: enables, IDA PMID:24563466; ISS; IBA; IEA
- PRKAG3: enables, IDA PMID:24563466; IBA; IEA
- TTN (titin): enables, IMP (has input TTN; part of sarcomere organization) PMID:9804419
- RAC2 (Rac family small GTPase 2): enables, IEA
- ANKRD54 (ankyrin repeat domain 54): enables, IBA; IEA
- CSNK2B: enables, NAS PMID:2666134; IEA; IBA
- FAF1 (Fas associated factor 1): enables, NAS PMID:11713579
- HSP90AB1 (heat shock protein 90 alpha family class B member 1): contributes to, IEA
- APC: enables, IDA PMID:11972058
- PRKAG2: enables, IDA PMID:24563466; IBA; IEA
- RGCC: enables, IMP (has input AKT1) PMID:19162005

Genes annotated directly: enables, IBA (5):
PRR5, ATG13, GCN1, KIDINS220, PRR5L

Complexes and other annotated entities (1):
- HSP90AA1 (heat shock protein 90 alpha family class A member 1): enables, IDA PMID:27339980

Further genes annotated to more specific terms (255):
ABI1, ABL1, ADIPOQ, AFAP1L2, AGAP2, AGRN, AJUBA, AKT1, AKT1S1, ALK, ALKAL1, ALKAL2, ALS2, ANGPT4, ANKLE2, ANKRD42, AREG, ATAD3A, AXIN1, BTC, CAB39, CAB39L, CALM1, CALM2, CALM3,
CAMK2N1, CAMK2N2, CASP3, CAV1, CCDC88A, CCL5, CCNA1, CCNA2, CCNB1, CCNB2, CCNB3, CCNC, CCND1, CCND2, CCND3, CCNE1, CCNE2, CCNF, CCNG1, CCNG2, CCNH, CCNI, CCNI2, CCNJ, CCNJL,
CCNK, CCNL1, CCNL2, CCNO, CCNP, CCNQ, CCNT1, CCNT2, CCNY, CCNYL1, CCNYL1B, CCNYL2, CCNYL3, CD24, CD40LG, CDK4, CDK5R1, CDK5R2, CDKN1A, CDKN1B, CDKN1C, CDKN2A, CDKN2B, CDKN2C, CDKN2D,
CEP43, CIB1, CIMAP3, CIT, CKS1B, CKS2, CNOT12, CNPPD1, CXCL10, DAB2IP, DAXX, DAZAP2, DBF4, DBF4B, DDX3X, DELE1, DEPTOR, DGKQ, DNAJC3, DUS2, DUSP19, DUSP22, DUSP3, EFNA5, EGF,
EGFR, EPO, ERBB3, ERCC6, EREG, ETAA1, FAM20A, FERMT2, GHR, GHRL, GMFB, GMFG, GPRC5A, GPRC5B, GPRC5C, GPRC5D, GREM1, GRM5, GSKIP, GSTP1, HBEGF, HEXIM1, HEXIM2, HMGB1, HSPA5,
HSPB1, HTR2A, HTRA2, HYAL2, IBTK, IGF2, IL6ST, INCA1, INKA1, INKA2, INSR, IQGAP1, IRGM, ITPRIP, KAT2B, LILRB4, LRP6, LTF, LTK, MACROH2A1, MADD, MAP2K1, MAP2K2, MAP3K12, MAP3K13,
MAP3K20, MAPK8IP1, MAPK8IP2, MAPRE3, MARK2, MBIP, MLST8, MNAT1, MOB1A, MOB1B, MOB2, MOB3A, MOB3B, MOB3C, MT3, MTCP1, NBN, NCK1, NCKAP1L, NEK9, NGF, NOLC1, NPM1, NRG1, NRG3,
PAK1IP1, PAK2, PARP16, PARP6, PARP8, PARVA, PDE8A, PIK3CA, PIM1, PJA2, PKIA, PKIB, PKIG, PPEF2, PPP1R1B, PPP5C, PREX1, PREX2, PRKAR1A, PRKAR1B, PRKAR2A, PRKAR2B, PRKCD, PRKCH, PRKRIP1,
PTPRB, PTPRC, PYDC1, QARS1, RAB13, RACK1, RAD50, RASIP1, RHEB, RHEBL1, RICTOR, RPLP1, RPTOR, SAMD15, SAP30BP, SAV1, SFN, SH3BP5, SLC27A1, SMCR8, SNCA, SOCS1, SOCS3, SPDYA, SPRED1,
SPRED2, SPRY1, SPRY2, SPRY3, SPRY4, SRC, STAP1, STK11, STK3, STK4, STRADA, STRADB, TAB1, TAOK1, TAOK2, TAOK3, TCL1A, TCL1B, TESK1, TGFB1, TOM1L1, TOPBP1, TPX2, TRIB1, TRIB3,
VEGFA, WNK1, WNT11, YWHAB, YWHAG

GO term: protein kinase regulator activity
Modulates the activity of a protein kinase, an enzyme which phosphorylates a protein.
Identifier: GO:0019887
Parent terms: is a kinase regulator activity
Child terms with annotated genes: protein kinase inhibitor activity (94); cAMP-dependent protein kinase regulator activity (13); phosphorylase kinase regulator activity (1); calcium-dependent protein kinase regulator activity (4); cyclin-dependent protein kinase regulator activity (53); protein kinase activator activity (145)
